IkappaB kinase complex (GO:0008385)
Rattus norvegicus, miEAA, GO Annotations indirect mature

microRNAs (1):
rno-miR-199a-5p
